Organism: Homo sapiens
Source: Probes & Drugs

Targets (4):
- NPC1 (NPC intracellular cholesterol transporter 1): biochemical pActivity 5.6
- PHKA2 (phosphorylase kinase regulatory subunit alpha 2): biochemical pActivity 4.4
- RAB9A (RAB9A, member RAS oncogene family): biochemical pActivity 5.5
- RORC (RAR related orphan receptor C): biochemical pActivity 4.95

Compound: PD232014
